# ARNTL2 (basic helix-loop-helix ARNT like 2)

Organism: Homo sapiens
Source: ChEA3, GTEx co-expression library
Content: the 300 genes whose expression follows the factor's most closely across GTEx samples

Co-expressed genes (300):
CRYBG1, ESPL1, SMCO2, ZDHHC13, DSG3, IKZF2, ERO1A, MREG, MACC1, PPL, TMOD3, VSIG10L, RAET1L, TICRR, TMPRSS11F, KLK13, A2ML1, DSG1-AS1, ZNF185, USP6NL, GJB2, TRIM16, VPS4B, TMPRSS11E, CRYBG2,
CYSRT1, CNFN, TMEM40, TUBA1C, CSTF2, TTC22, TGM1, KLK10, SPRR3, SPRR1A, PRSS27, DAPP1, RAET1E, SAMD9, TXN, MUC21, MAB21L4, INCENP, TTC9, ARF6, IL1RN, TMPRSS11D, SERPINB13, S100A14, MALL,
SACK1A, TXNDC17, ANXA1, MAB21L3, C6orf132, SCEL, N4BP3, GRHL3, RNF223, S100A16, SPINK5, TEC, KRT13, FAM135A, TMPRSS11A, CSTA, PGM2, KRT78, EPGN, DSC2, BLNK, PRDM1, PAX9, SMAGP, SPRR2A,
NMU, EPHA2, SPRR1B, TMPRSS11B, EPS8L1, ENDOU, LINC01269, TGM3, GBP6, ZNF426, CLCA2, EMP1, RAB10, LINC02178, TACSTD2, CIMAP2, SERPINB2, GID8, PTK6, GNA15, POLQ, EPHA1, MAPK6, ECM1, GPR78,
ZNF562, TTLL12, KCTD5, SGPP2, FGFBP1, CAPN14, GRHL1, RNF222, RABGGTA, LINC00958, NCCRP1, ZSWIM4, OTOP3, TPRG1, RAB25, PTBP3, TICAM1, SPRR2D, FABP5, MPZL2, IL36A, FUT6, KRT4, PPP2R2A, CRNN,
CDCP1, EVPLL, TPRXL, THOC3, MEAK7, SLC7A1, PADI1, PGAM1, MAL2, C15orf62, SOWAHC, PRSS22, IPPK, RCC2, SERPINB3, SULT2B1, SMC4, NIBAN2, IVL, LPAR5, MAL, OGFRP1, EVPL, RIPK4, RAB38,
C1orf116, CDCA4, SACK1H, SQLE, PYM1, KLK12, PIGN, CSTB, CRCT1, TTF2, GSTP1, TMPRSS11GP, ZNF823, CD82, CAPN1, RNF225, TMEM184A, POLE2, S100A2, LYPD2, PITX1, FRRS1, EPIST, LINC01572, NAA20,
RHCG, ADH7, DGUOK-AS1, TMPRSS11BNL, SLC25A43, ACOX3, BARX2, TMEM79, LY6D, PHACTR4, EHF, RHOD, HES2, DUSP11, USH1G, ACTR3, CDK7, RAB11A, SPINK7, GPR87, GJB6, MKI67, SERBP1, LAD1, LYPD3,
RMI2, ZNF430, PA2G4, LINC02487, UGT1A7, CPNE3, GNAI3, NRAS, DYNAP, FALEC, LINC02323, EIF6, PPP4R1, MTPN, EDAR, KRT6A, RELCH, CDK1, ABTB3, KLK8, DCTN5, GIPC1, AQP3, CLCA3P, PLD2,
LEO1, CRABP2, SFN, FAM111B, HMGA1, AMMECR1, PMAIP1, SLK, FBXW10B, TDG, RHBDL2, NDC1, PLEKHN1, ZBTB5, RCOR1, MCM4, KLK11, SOX15, MALT1, TCF19, TNFSF9, B3GNT2, WDHD1, RAET1G, BMAL2-AS1,
IQANK1, RAP2B, PCNA, NUP205, SH3GL1, KIF11, ZDHHC5, FUT3, KIF18B, GRPEL2, ZNF770, PRRG4, LRBA, TVP23B, GLTP, RHOV, STK24, PGLYRP3, STIL, CLIC3, GM2A, FAM25A, PROM2, AP1S3, NUSAP1,
E2F7, PKP3, SRD5A1, SF3B3, ZBED4, LINC00330, ATAD5, MASTL, SREK1IP1, NIPAL1, ESCO2, CDT1, TCAF2, CCDC120, LINC02538, NEIL3, RRM2, SPTLC1, LYPLA1, GALNT1, SNRPF, KIFC1, MAD2L1, ERCC6L, PDCD10
